Transcription factor: NR2C2 (nuclear receptor subfamily 2 group C member 2)
Species: Homo sapiens
Database: ChEA3 tissue library, liver
Content: genes co-expressed with the factor in samples of this tissue

Co-expressed genes (300):
BTAF1, MYSM1, SETX, PIKFYVE, NKTR, ZZEF1, PRR14L, TUT4, DMXL1, UBR5, RALGAPB, DYRK1A, NCBP3, SETD2, CHD2, PTAR1, UBR4, FOXJ3, NF1, ZNF445, USP34, SETD5, OGA, CNOT1, PUM2,
RANBP2, ZNF621, MED13L, RICTOR, CLASP2, KDM3B, SON, HERC2, MED23, AP1G1, RBM39, CCNT1, SMCHD1, OGT, ZBTB40, ZKSCAN8, ZFYVE26, PRDM10, MGA, VPS13A, NSD1, ANKRD17, SCAF8, RBM5, ZMYM2,
CCDC14, NUP153, SYNJ1, PDS5A, FBXO11, IREB2, SPAG9, DDX17, DMTF1, FNBP4, INO80, AFF1, RELCH, BIRC6, TSC1, HEATR5B, GPATCH2L, USP9X, CDK13, ZFC3H1, VPS13C, PCF11, TRIP12, AHCTF1, SFPQ,
HP1BP3, DIP2B, EWSR1, KANSL1, SIN3A, NIPBL, HIPK1, USP24, ATG2B, PSME4, TASOR2, WDR11, SF3B1, SRSF4, TNKS, TRPM7, KMT2A, XPO4, MARCHF6, XPO1, CHD1, EPG5, SENP6, NPIPB9, MED13,
SMG1, ZNF510, TOP2B, KDM6A, ZNF207, UBN2, REV3L, ECPAS, UBR1, DDX3X, SPG11, EMSY, OTUD4, SP1, ASXL1, DICER1, VPS13D, UBXN7, CHD6, CEP192, NAA25, YTHDC2, HECTD4, CAND1, HNRNPH1,
RP11-30L15.4, FBXW2, HTT, RBM26, PPP6R3, ZBTB11, EP300, WNK1, RGPD8, TPR, NUP98, SOS1, FNIP1, ARID2, NEMP1, HERC2P9, ELF2, CHD8, ARID1B, MSH6, PKN2, KDM5C, MDN1, PIK3C2A, RAPGEF6,
INTS6L, PAPOLA, DHX15, ATM, TET3, SRRM2, RC3H1, PRP4K, RNF169, ZNF326, RC3H2, RP11-488L18.4, FRYL, SUGP2, RAPGEF2, TCERG1, AGO3, DDX6, ATG14, TNKS2, USP48, NEU3, TRRAP, TTC17, RGPD6,
YTHDC1, BRWD3, ARHGEF7, VPS13B, DPY19L3, NPHP3, BRAF, ARFGEF1, SPEN, CEP350, WDFY3, ZZZ3, SCAF11, WDR27, HERC1, PUM1, ZDHHC17, PAXBP1, SREK1, ZNF236, KMT2C, FAM13B, NSD2, RCOR1, PPP4R3A,
MIB1, RLIM, GSE1, ZNF609, DDX42, ZNF638, ZFX, LRBA, WAC, PCNX4, FXR1, ZNF451, CCDC93, TRA2B, UBR2, CHD4, TAF1, SMG1P4, CEP95, ADNP2, OCRL, MKLN1, RIF1, MYCBP2, FEM1B,
ZNF160, ZNF37BP, GOLGB1, ARFGEF2, TLK2, FUBP1, BRWD1, MFN1, ATXN1L, XRN1, CCNT2, MDM4, SZT2, SP3, TOPBP1, PEAK1, HERC2P2, HOOK3, NSD3, ATAD2B, ZDHHC21, SMARCAD1, PTBP2, ZNF224, ZC3HAV1,
SIPA1L1, BLTP1, TMEM131, USP25, TASOR, DENND4A, ZSCAN29, QRICH1, DNA2, LCOR, ZNF318, AFF4, SECISBP2L, LNPEP, LEMD3, GAPVD1, ENTPD4, S100PBP, LIG3, KLC1, MLLT10, FBXO38, MON2, KDM4C, STRN,
APC, QKI, BAZ2A, MACF1, PPP4R1L, WASH5P, MED14, ICE1, ALS2, PRPF39, RP11-188C12.2, U2SURP, BTBD7, MAP3K4, UHRF2, KRR1P1, CEP97, ZNF841, ZC3H11A, AFDN, SLC25A36, DDHD1, JMJD1C, MTOR, ATP2A2
